Organism: Homo sapiens
Source: miEAA, HMDD precursor

microRNAs (53):
- hsa-let-7a-1
- hsa-let-7a-2
- hsa-let-7a-3
- hsa-let-7b
- hsa-let-7c
- hsa-let-7d
- hsa-let-7e
- hsa-let-7f-1
- hsa-let-7f-2
- hsa-let-7g
- hsa-let-7i
- hsa-mir-1-1
- hsa-mir-1-2
- hsa-mir-100
- hsa-mir-101-1
- hsa-mir-101-2
- hsa-mir-10b
- hsa-mir-1207
- hsa-mir-138-1
- hsa-mir-138-2
- hsa-mir-144
- hsa-mir-145
- hsa-mir-146a
- hsa-mir-149
- hsa-mir-151a
- hsa-mir-151b
- hsa-mir-155
- hsa-mir-17
- hsa-mir-184
- hsa-mir-18a
- hsa-mir-18b
- hsa-mir-205
- hsa-mir-20a
- hsa-mir-21
- hsa-mir-214
- hsa-mir-216b
- hsa-mir-218-1
- hsa-mir-218-2
- hsa-mir-223
- hsa-mir-26a-1
- hsa-mir-26a-2
- hsa-mir-29c
- hsa-mir-30a
- hsa-mir-342
- hsa-mir-34b
- hsa-mir-34c
- hsa-mir-379
- hsa-mir-497
- hsa-mir-663a
- hsa-mir-663b
- hsa-mir-9-1
- hsa-mir-9-2
- hsa-mir-98

microRNA set: Nasopharyngeal Neoplasms
